Organism: Homo sapiens
Source: Harmonizome dataset HMDB Metabolites of Enzymes
Set type: metabolite
Association: protein-metabolite associations by manual literature curation
Measurement: association by literature curation

Genes (9):
PNPO, ALB, PSAT1, CBS, PHOSPHO2, PDXK, MTHFR, PDXP, ALDH7A1

Gene list: Pyridoxine
A hydroxymethylpyridine with hydroxymethyl groups at positions 4 and 5, a hydroxy group at position 3 and a methyl group at position 2. (Chemical Entities of Biological Interest Ontology, CHEBI_16709)
Link: http://www.hmdb.ca/metabolites/HMDB00239
